extrinsic component of postsynaptic endosome membrane
Mus musculus, Gene Ontology annotations

The component of the postsynaptic endosome membrane consisting of gene products and protein complexes that are loosely bound to one of its surfaces, but not integrated into the hydrophobic region.

Identifier: GO:0098999
Parent terms: is a extrinsic component of endosome membrane; part of postsynaptic endosome membrane
Child terms with annotated genes: extrinsic component of postsynaptic early endosome membrane (1)
Aspect: cellular component
Evidence codes: IDA direct assay

Genes annotated directly (1):
- Snx1 (sorting nexin 1): is active in, IDA (part of hippocampal formation) PMID:24261326

Further genes annotated to more specific terms (1):
- Gripap1 (GRIP1 associated protein 1)
